GO term: FMN reductase [NAD(P)H] activity
Species: Pseudomonas aeruginosa PAO1
Database: Gene Ontology annotations
Description: Catalysis of the reaction: FMNH2 + NAD(P)+ = FMN + NAD(P)H + H+. This reaction can utilize NADH and NADPH with similar reaction rates.
Identifier: GO:0008752
Synonyms: NAD(P)H dehydrogenase (FMN) activity
Parent terms: is a oxidoreductase activity, acting on the CH-NH group of donors, NAD or NADP as acceptor
Child terms with annotated genes: FMN reductase (NADPH) activity (3)
Aspect: molecular function
Evidence codes: IBA biological aspect of ancestor; IEA electronic annotation

Genes annotated directly (1):
- PA3446 (NAD(P)H-dependent FMN reductase): enables, IEA; IBA

Further genes annotated to more specific terms (3):
msuE, PA2280, PA1204
